receptor clustering
Bos taurus, Gene Ontology annotations

The receptor metabolic process that results in grouping of a set of receptors at a cellular location, often to amplify the sensitivity of a signaling response.

Identifier: GO:0043113
Parent terms: is a protein localization to membrane
Child terms with annotated genes: skeletal muscle acetylcholine-gated channel clustering (4); neurotransmitter-gated ion channel clustering (3)
Aspect: biological process
Evidence codes: IBA biological aspect of ancestor; IEA electronic annotation; ISS sequence or structural similarity

Genes annotated directly (2):
- PTN (pleiotrophin): involved in, ISS
- ITGB1BP1 (integrin subunit beta 1 binding protein 1): involved in, ISS

Genes annotated directly: involved in, IBA (4):
ERBIN, LRRC7, PICK1, SCRIB

Genes annotated directly: involved in, IEA (6):
AGRN CD53 ITGA4 ITGAL ITGB7 PIGR

Further genes annotated to more specific terms (7):
FNTA, GPHN, LHFPL4, LRP4, MUSK, RAPSN, RELN
